# nasal mesenchyme

Organism: Mus musculus
Source: Alliance of Genome Resources curated wild-type expression
Aspect: anatomical structure

Genes expressed here (104):
- Zeb1 (zinc finger E-box binding homeobox 1): (TS24, immunohistochemistry) PMID:18192284
- Mrtfb (myocardin related transcription factor B): (TS23, RNA in situ) PMID:12397177
- Mir15a (microRNA 15a): (TS20, RNA in situ) PMID:27471470
- Mecom (MDS1 and EVI1 complex locus): (TS20, RNA in situ) PMID:1893871
- Alx1 (ALX homeobox 1): (TS23, RNA in situ) PMID:29122676
- Bcl11b (B cell leukemia/lymphoma 11B): (TS22, immunohistochemistry) PMID:25511173; (TS20, RNA in situ) PMID:15465497
- Crispld1 (cysteine-rich secretory protein LCCL domain containing 1): (TS23, RNA in situ) PMID:29122676
- Sox11 (SRY (sex determining region Y)-box 11): (TS17, RNA in situ) PMID:9337129
- Ehf (ets homologous factor): (TS19, RT-PCR) PMID:24427155
- Foxl1 (forkhead box L1): (TS20, RNA in situ) PMID:8674414
- Zfpm2 (zinc finger protein, multitype 2): (TS21, RNA in situ) PMID:10330188
- Spry4 (sprouty RTK signaling antagonist 4): (TS21, knock-in reporter) PMID:29964027
- Prrx1 (paired related homeobox 1): (TS22, immunohistochemistry) PMID:11747080
- Hey1 (hairy/enhancer-of-split related with YRPW motif 1): (TS23, RNA in situ) PMID:10403790
- Fst (follistatin): (TS21, RNA in situ) PMID:12117821
- Ptn (pleiotrophin): (TS21, immunohistochemistry) PMID:7867507
- Stra6 (stimulated by retinoic acid gene 6): (TS24, RNA in situ) PMID:9203140
- Six2 (sine oculis-related homeobox 2): (TS17, RNA in situ) PMID:15634706
- Bsg (basigin): (TS23, RNA in situ) PMID:9639355; (TS21, RNA in situ) PMID:9639355
- Sp7 (Sp7 transcription factor 7): (TS19, RT-PCR) PMID:24427155
- Rara (retinoic acid receptor, alpha): (TS21, RNA in situ) PMID:9590554
- Col11a2 (collagen, type XI, alpha 2): (TS20, RNA in situ) PMID:9560475
- Igsf10 (immunoglobulin superfamily, member 10): (TS25, RNA in situ) PMID:27137492; (TS20, RNA in situ) PMID:27137492; 1 more
- Crabp1 (cellular retinoic acid binding protein I): (TS17, RNA in situ) PMID:8090764
- Foxf1 (forkhead box F1): (TS20, knock-in reporter) PMID:12711542
- Col1a2 (collagen, type I, alpha 2): (TS20, RNA in situ) PMID:8785585; (TS17, RNA in situ) PMID:8785585; 1 more
- Pax3 (paired box 3): (TS21, RNA in situ) PMID:41253813
- Brpf1 (bromodomain and PHD finger containing, 1): (TS22, knock-in reporter) PMID:24646517
- Tfap2b (transcription factor AP-2 beta): (TS21, RNA in situ) PMID:41253813; (TS22, RNA in situ) PMID:33460639; 1 more
- Rbp1 (retinol binding protein 1, cellular): (TS21, RNA in situ) PMID:9590554
- Col1a1 (collagen, type I, alpha 1): (TS17, RNA in situ) PMID:8785585; (TS20, RNA in situ) PMID:8785585; 1 more
- Tgfb2 (transforming growth factor, beta 2): (TS22, RNA in situ) PMID:2015789; (TS24, RNA in situ) PMID:2015789
- Eya1 (EYA transcriptional coactivator and phosphatase 1): (TS15, RNA in situ) PMID:9006082
- Osr2 (odd-skipped related 2): (TS20, RNA in situ) PMID:11520675; (TS22, RNA in situ) PMID:11520675
- Gata2 (GATA binding protein 2): (TS20, RNA in situ) PMID:41253813; (TS22, RNA in situ) PMID:41253813; 1 more
- Hmga2 (high mobility group AT-hook 2): (TS24, RNA in situ) PMID:34973532; (TS22, immunohistochemistry) PMID:34973532; 7 more
- Six1 (sine oculis-related homeobox 1): (TS26, RNA in situ) PMID:21302255; (TS21, immunohistochemistry) PMID:21302255
- Fmo2 (flavin containing monooxygenase 2): (TS19, RT-PCR) PMID:24427155
- Met (met proto-oncogene, receptor tyrosine kinase): (TS20, immunohistochemistry) PMID:12193542
- Sfrp2 (secreted frizzled-related protein 2): (TS22, RNA in situ) PMID:9853965
- Tead1 (TEA domain family member 1): (TS24, RNA in situ) PMID:8702974
- Nr2f2 (nuclear receptor subfamily 2, group F, member 2): (TS20, RNA in situ) PMID:41253813; (TS21, RNA in situ) PMID:41253813
- Col3a1 (collagen, type III, alpha 1): (TS20, RNA in situ) PMID:8785585
- Id2 (inhibitor of DNA binding 2): (TS22, RNA in situ) PMID:8989524
- Slitrk6 (SLIT and NTRK-like family, member 6): (TS21, RNA in situ) PMID:14643680
- Aldh1a2 (aldehyde dehydrogenase family 1, subfamily A2): (TS19, RNA in situ) PMID:23829703; (TS24, RNA in situ) PMID:11744377
- Hic1 (hypermethylated in cancer 1): (TS22, RNA in situ) PMID:10072440; (TS19, knock-in reporter) PMID:21309068; 2 more
- Crabp2 (cellular retinoic acid binding protein II): (TS21, RNA in situ) PMID:9590554; (TS17, RNA in situ) PMID:8090764
- Hoxa2 (homeobox A2): (TS20, immunohistochemistry) PMID:10789828; (TS23, immunohistochemistry) PMID:10789828
- Vcan (versican): (TS21, immunohistochemistry) PMID:26385570
- Fgfr2 (fibroblast growth factor receptor 2): (TS23, RNA in situ) PMID:38921483
- Id4 (inhibitor of DNA binding 4): (TS19, RNA in situ) PMID:8989524
- Gata3 (GATA binding protein 3): (TS20, RNA in situ) PMID:34272563
- Gnrh1 (gonadotropin releasing hormone 1): (TS22, immunohistochemistry) PMID:36810932; (TS22, immunohistochemistry) PMID:27137492; 3 more
- Col11a1 (collagen, type XI, alpha 1): (TS20, RNA in situ) PMID:9560475
- Rarb (retinoic acid receptor, beta): (TS21, RNA in situ) PMID:9590554
- Spred2 (sprouty-related EVH1 domain containing 2): (TS21, knock-in reporter) PMID:20882678
- Neo1 (neogenin): (TS22, immunohistochemistry) PMID:16552762
- Atp1a2 (ATPase, Na+/K+ transporting, alpha 2 polypeptide): (TS24, RNA in situ) PMID:8203495
- Col6a1 (collagen, type VI, alpha 1): (TS21, RNA in situ) PMID:8853993; (TS24, immunohistochemistry) PMID:8853993
- Rxrg (retinoid X receptor gamma): (TS21, RNA in situ) PMID:9590554
- Pkd2 (polycystin 2, transient receptor potential cation channel): (TS20, RNA in situ) PMID:9716661
- Ntf3 (neurotrophin 3): (TS20, knock-in reporter) PMID:12815759; (TS24, knock-in reporter) PMID:12815759; 2 more
- Cxcl12 (C-X-C motif chemokine ligand 12): (TS22, RNA in situ) PMID:27137492
- Tcf15 (transcription factor 15): (TS17, RNA in situ) PMID:7597044; (TS20, RNA in situ) PMID:7597044
- Alx3 (aristaless-like homeobox 3): (TS22, RNA in situ) PMID:9676189
- Penk (preproenkephalin): (TS23, RNA in situ) PMID:29122676
- Rdh10 (retinol dehydrogenase 10 (all-trans)): (TS20, RNA in situ) PMID:18399539; (TS22, RNA in situ) PMID:17849458
- Epha5 (Eph receptor A5): (TS22, RNA in situ) PMID:25073978
- Fgf10 (fibroblast growth factor 10): (TS23, RNA in situ) PMID:38921483
- Mmp17 (matrix metallopeptidase 17): (TS22, knock-in reporter) PMID:28926609
- Id1 (inhibitor of DNA binding 1, HLH protein): (TS22, RNA in situ) PMID:8989524
- Fstl1 (follistatin-like 1): (TS20, RNA in situ) PMID:17129766
- Foxc2 (forkhead box C2): (TS20, RNA in situ) PMID:8674414
- Hgf (hepatocyte growth factor): (TS26, RNA in situ) PMID:8408200
- Fgf7 (fibroblast growth factor 7): (TS24, RNA in situ) PMID:7655084; (TS22, RNA in situ) PMID:7655084; 1 more
- Lpar4 (lysophosphatidic acid receptor 4): (TS20, RNA in situ) PMID:18924241
- Pthlh (parathyroid hormone-like peptide): (TS20, RNA in situ) PMID:8840192
- Gap43 (growth associated protein 43): (TS21, immunohistochemistry) PMID:20881139
- Foxd2 (forkhead box D2): (TS20, RNA in situ) PMID:9510020
- Ano10 (anoctamin 10): (TS22, RNA in situ) PMID:19059364
- Cnmd (chondromodulin): (TS19, RT-PCR) PMID:24427155
- Lgals1 (lectin, galactose binding, soluble 1): (TS23, immunohistochemistry) PMID:9727835; (TS26, immunohistochemistry) PMID:9727835; 1 more
- Wls (wntless WNT ligand secretion mediator): (TS16, immunohistochemistry) PMID:26661618; (TS15, immunohistochemistry) PMID:26661618
- Gsc (goosecoid homeobox): (TS22, RNA in situ) PMID:41253813; (TS20, RNA in situ) PMID:41253813; 1 more
- Egr1 (early growth response 1): (TS22, RNA in situ) PMID:2351070
- Bcl11a (BCL11 transcription factor A): (TS20, RNA in situ) PMID:15465497
- Dgkq (diacylglycerol kinase, theta): (TS19, immunohistochemistry) PMID:24079595
- Id3 (inhibitor of DNA binding 3): (TS22, RNA in situ) PMID:8989524
- Snai2 (snail family zinc finger 2): (TS23, knock-in reporter) PMID:12552634; (TS21, knock-in reporter) PMID:12552634; 1 more
- Aldh1a3 (aldehyde dehydrogenase family 1, subfamily A3): (TS23, RNA in situ) PMID:11013254; (TS20, RNA in situ) PMID:11744377; 1 more
- Lifr (LIF receptor alpha): (TS20, immunohistochemistry) PMID:17299136
- Foxj1 (forkhead box J1): (TS19, RT-PCR) PMID:24427155
- Adamts5 (ADAM metallopeptidase with thrombospondin type 1 motif 5): (TS22, RNA in situ) PMID:24427155
- Notch1 (notch 1): (TS19, immunohistochemistry) PMID:17685488
- Pitx2 (paired-like homeodomain transcription factor 2): (TS23, immunohistochemistry) PMID:10822271
- Mdk (midkine): (TS21, immunohistochemistry) PMID:7867507; (TS22, immunohistochemistry) PMID:7867507; 1 more
- Vim (vimentin): (TS24, immunohistochemistry) PMID:18192284
- Gpc6 (glypican 6): (TS21, RNA in situ) PMID:10480909; (TS19, RNA in situ) PMID:10480909
- Ahnak (AHNAK nucleoprotein): (TS22, immunohistochemistry) PMID:11284963
- Hes1 (hes family bHLH transcription factor 1): (TS21, immunohistochemistry) PMID:21302255
- Prkd3 (protein kinase D3): (TS20, immunohistochemistry) PMID:18439271
- Otx2 (orthodenticle homeobox 2): (TS22, immunohistochemistry) PMID:8887325; (TS21, immunohistochemistry) PMID:8887325; 1 more
- Septin5 (septin 5): (TS21, RNA in situ) PMID:10940632

Further genes annotated to more specific terms (109):
Acvr1, Alx4, Axin2, Barx1, Bicc1, Bmp4, Carm1, Cdon, Col2a1, Crym, Ctnnb1, Cxcr4, Daam2, Dach1, Dkk1, Dlx5, Dusp6, Efna5, Elk3, Enpp2, Epha3, Epha6, Eps8, Erbb4, Erg,
Etv4, Exoc1, Eya4, Ezr, Fap, Fbln2, Fgfr1, Flnb, Flrt2, Flrt3, Foxf2, Fras1, Frem1, Frem2, Frzb, Fscn1, Fzd7, Gata6, Gli1, Gpm6a, Gtf2ird1, Htr2a, Htr2b, Il11ra2, Inhba,
Irx3, Kat6b, Kazald1, Kdr, Klf16, Klf4, Lef1, Leo1, Lingo2, Lrrtm1, Map1b, Mgp, Mid1, Mid2, Mir376c, Mki67, Mkx, Mmrn1, Msn, Msx1, Msx2, Ncam1, Nr2f1, Odr4, Or2c1,
Pax7, Pax9, Pbx3, Pclaf, Postn, Prrx2, Ptch1, Ptprz1, Ranbp1, Rarg, Rdx, Reln, Satb2, Shox2, Slc2a4, Slk, Sned1, Sox9, Syne2, Synpo, Tbx15, Tbx22, Tcf7, Tfap2a, Tfap2c,
Tgfb1, Tgfb3, Tgfbi, Tmem26, Trps1, Twist1, Vegfd, Wnt5a, Zbtb16

Identifier: EMAPA:35584
Parent terms: is a sensory organ mesenchyme; part of nose
Child terms with annotated genes: nasal septum mesenchyme (39); vomeronasal organ mesenchyme (11); nasal process mesenchyme (104)
